BHLHE40 K562 HG19
Homo sapiens, ChEA3, ENCODE ChIP-seq library

Content: genes bound by the factor in one ENCODE ChIP-seq experiment

Putative targets (1842):
HOXB9, SHQ1, SAP30BP, ARFIP1, HAGH, CREB3L1, TBX1, ZNF347, LINC00494, UCKL1, CYP46A1, SPATA7, DLG1, ESS2, TSR2, CCDC148, POLR2K, MIR4453, ANGEL2, CYTH4, DDX46, SMAP2, DYNC2I1, TXNDC16, MTCP1,
PARS2, AASDHPPT, SUOX, AIFM1, HIPK1, RNU4ATAC, DHX35, ABHD2, MED28, BCAN, RBM18, MIR3684, MTMR6, PSMC3, POGLUT2, UBE2K, ZNF611, MSH6, SLC29A1, EXD3, SLC22A5, ABR, DDX21, MRPS16, ESPN,
KLHL22, VRK1, NDUFB7, IPO13, ZSCAN20, SIVA1, ADSS2, SUCLA2, GBF1, MED12, IER5L, GLRA1, MCOLN3, MIR4710, ZNF582, SF3B5, PHB2, NUP93, TMEM52, ZNF326, ZNF277, RNF25, TENT2, ZSCAN21, CHURC1,
MOCS1, TMEM132E, POLR2I, PTGES3, TFB1M, UBL3, PSMC1, GSTA4, HJV, RAB31, MIR4323, LGALS12, GRPEL2, HYCC2, HSPB1, ATP6V0A1, PAK2, MIR22, ITGA5, TRPC1, MID1IP1, FA2H, ZNF44, ZNF589, MRAP2,
UBE2J2, MRPL10, PBRM1, USP15, DKKL1, TAPT1, FYRD1, DANCR, RHOB, FBXO2, NOL11, FAM234B, MIR423, ANAPC1, NRN1L, CFAP57, PRMT1, ZNF774, VEZT, ZC2HC1C, NOD1, NKTR, MICAL1, SAAL1, ARFGAP3,
SCFD1, FRMPD1, THUMPD2, STAG1, EHD2, PLOD1, H3C1, DRG2, PBK, PDS5A, PNPLA4, PPP2R5A, HSD17B10, AURKAIP1, SLC7A5P2, USP46, ABHD11, PTRHD1, GLT8D1, EMC6, ABHD3, GDPD3, CNP, LYRM7, SPHK1,
PKN3, RUFY3, VPS72, PAAF1, TAF1A, SMYD4, BAK1, MIR4297, TLR9, ACADVL, DMAC2, PES1, BAZ1B, TNNI3, SLC25A29, UTP14A, NECAP1, ABCA11P, RAD9A, USP32, SLC35G2, MIR3655, PDCD5, PRTFDC1, BCL9,
HTR3A, PGS1, EPN1, RPL41, RPS7, WDR18, GINS4, MAP4K5, PWP2, KDM1A, EIF2B3, PRPF3, RUBCN, FAM110A, PARP16, MTX3, TRAPPC4, B4GALNT1, TIPARP-AS1, IDS, YTHDC2, PTPN23, DCTN1, TAF1D, E2F8,
KIF21B, ERICH1, SELENBP1, RTTN, FBXW2, B3GNT6, POC1B, ARHGAP24, ZNF490, CYP3A5, ZNF234, MIR4690, RPS15, MIR484, TXNDC11, TP53TG1, C5AR2, ZNF286B, ATN1, SERINC3, C1RL, TTC14, RNF170, MRPS33, THOC1,
CDCA5, ZNF614, H1-10-AS1, UBE2G1, PRIM2, CBX3, RP2, TCEAL7, IL20RB, UNC5B, ZNF426, CLEC16A, POC1B-GALNT4, VPS39, TIMM10B, GNL3, HNRNPUL1, CCDC117, ADNP2, SYCP2L, NPRL3, NOP10, BPNT2, ERCC6, FCF1,
NQO2, TYK2, PAK1IP1, CKAP4, SPRYD4, RFX2, SAMSN1, MIR4521, LIPH, PTMS, SCCPDH, GPATCH8, UQCRC1, SLC7A5P1, LAMTOR3, CREB3, EIF1AD, PDSS1, MED18, DIS3L2, KLC1, FDPS, ZNF441, CCDC28B, SNX14,
NEAT1, IFT122, MCM5, ZNF274, ELOF1, KDM3B, HNRNPA1L2, FASTKD5, VTA1, RAD51AP2, METTL2A, MRPL58, ATR, MIR1208, SLC35E4, JPT1, RAB8B, RBAK, MIR4707, MTRF1, ZNF513, ATP6V1G1, SENP6, DOP1B, TMEM208,
TRAPPC2L, CD302, CHST13, IL13RA2, HM13, RNF169, MRPS7, DCAF16, DCUN1D4, IL23R, RPL29, TRIM21, SLC25A16, SRRM1, ATG4B, TRAF3, EIF1, EFHC1, ARMCX2, ANKRD31, URB2, RBM8A, NT5DC1, EPB42, ZNF761,
RINT1, TMEM106B, GUSB, YBEY, PGBD4, CBFA2T3, TMEM25, NME9, P3H1, PLBD2, UBXN8, PTGS1, ZNF195, ARV1, EMC9, TIPARP, TCF15, TRAPPC3, RAB3A, ZNF493, EEF1A1, EDN1, NPPC, PTGIR, INTS11,
MAD2L1BP, LARS1, FARSB, THAP9, CARD9, ZNF143, NUBP1, POLR2C, PEX10, EEF1B2, ACAD9, SEC22B, OST4, SNRNP27, SPTLC1, PDXDC1, PPP1CC, CLPS, SH3GL1, LTK, RTN4IP1, DEDD2, TXNRD1, NOA1, EEF1A2,
CCP110, ALDH18A1, SMAD4, TMEM35B, ELP4, HIGD2A, GTSE1, SS18, LONP2, TAF6, BLZF1, BCO2, NRBF2, UBE2D4, ENTREP3, ACBD7, ZNF483, SERPINF1, DCBLD2, S100Z, RPIA, PM20D2, DNAJC11, SPRY1, RAB6A,
POM121C, GLCE, ATP5F1D, CCDC59, WDR53, SAR1B, UBQLN2, KLHDC10, DYNC1H1, WDFY1, BORCS5, ZNF629, SLX9, MAGEA12, MIR4781, GEMIN5, MIR3193, STN1, LIAS, PSMB10, CCDC61, TMED8, SNRPB2, LHFPL5, UBE2G2,
PLVAP, PARP3, ITCH, FGF9, DDHD2, PXT1, WDR83OS, UGT8, EIF4EBP3, RALGAPA2, MRPS35, TGS1, ADAR, PHOSPHO1, TEP1, C1GALT1C1, KTN1-AS1, INCENP, ZNF281, ARMCX3, PIK3R4, SNX16, PGAP3, STX16-NPEPL1, ULK1,
HOXC11, RNPEP, ZBTB37, MIPEP, TMEM203, WARS2, PSMD2, ZNF554, RPS10, ZNF276, SLC31A2, CRKL, MRM2, PEX26, TEX11, CMC4, FOS, KDM4C, ZNF25, WT1-AS, ATG4C, SENP2, HOXB7, SAYSD1, CDS1,
DOK1, MIR1307, TUSC2, BRI3, GCSH, IFI35, PPA1, CCDC34, COPS4, GLUD2, CGN, RPS6KA5, FBXL2, MUC4, NRG4, RBM5, SPTSSA, NKIRAS2, ZSWIM6, KLHDC1, KDM5A, MRPS21, YTHDC1, RTL8C, ZNF263,
PRUNE1, ZNF317, MIR4522, MIR4442, SLC23A2, MALL, VPS41, PIAS1, ZC3H15, RPL36A, CELF6, NMU, FEM1C, PSMA3-AS1, PLEKHM3, UVSSA, RCN2, SKP2, GATAD1, PHKG1, CPSF2, GPALPP1, THAP5, CTC1, SLC26A2,
MCRIP1, ERV3-1, ZWINT, SIRAL1, NSUN3, TMEM86A, UBE2E3, PEX14, RPS27, CYB561D1, STAT1, ZNF587, DYNLT2B, SPRYD3, AP5Z1, DNAJC27-AS1, BBS1, ZGPAT, CD74, BTG1, RILP, LNX1, TBC1D22B, NUDT14, SLC35G1,
BLOC1S6, ERI3, SNORD58A, ODF2, RUSC2, PTGDR2, NFKB2, TMEM183BP, DDX4, TMED10, CETN3, FAM76A, ENGASE, TAF5, PDRG1, PTRH2, ZNF70, CFAP58, TMUB2, MIR4435-2, TOMM20, TBKBP1, ZNF225, DYNLT1, EPOR,
INCA1, NUDT18, FHL3, PRMT7, TFAP4, GOT1, CENPQ, UIMC1, TMEM53, COA3, NUFIP1, SAFB2, UEVLD, SMURF1, RPS10-NUDT3, UBL5, NTPCR, DYRK3, CREB1, FAM66B, TRMT61A, MOK, HILPDA, TAF8, FXYD4,
GTF2A2, AP2A2, LLPH, CNOT4, FBXO34, SYN1, RERE, KXD1, IZUMO2, ZNF781, MAVS, NUDT17, OPLAH, SLC4A2, RHOC, CILK1, M6PR, RARS2, RPS26, XPO4, RBM14, GOLGB1, SNORA17A, PTAR1, TSN,
KLHL17, SLC3A2, EHD4, RAB18, IKZF3, APOE, HNRNPAB, DHX15, ZNF593, HPS3, FN3K, SWI5, COX17, ZNF585A, NDST2, CC2D1A, CLK2, PIWIL4, PREB, METTL2B, LRRC36, DHODH, AFTPH, LAP3, FOXM1,
TRAPPC6B, ERCC5, HINT2, POP5, ALAD, LRIF1, NEMF, IER3IP1, ZNF254, MRPL3, HSP90AB1, THNSL1, S100P, LRRC20, MRPL45P2, OIP5, CELA2A, FASTKD3, SSPOP, ESCO2, BCL2L2-PABPN1, TATDN3, HAUS5, PRIM1, NDUFA2,
GSTM4, MSMO1, TVP23B, HS1BP3, SNRPC, U2SURP, ACO1, PDHB, NUP43, BCDIN3D, HADHB, FOXRED2, PNKP, PLEKHF1, RNU12, DUSP21, GET3, CUEDC2, NIPBL, ZNF396, TMEM51, OGT, RSBN1, KIAA1958, POLD3,
LIPT1, COIL, DOP1A, DMAC2L, CCDC137, ZSCAN12, ABRAXAS2, STX1A, NHP2, PRKN, PKMYT1, B3GALT2, S1PR2, HMGCL, HLA-E, CCNH, ASL, CALB1, PDCD4, SH2D2A, RAD54L, ORMDL1, RARA, CAND2, ERVFRD-1,
TALDO1, ZNF33B, EIF2AK4, ZDHHC4, BTD, CCDC13, SEPTIN7P9, ENTPD3-AS1, OR2L13, SNX19, TMEM126A, PFDN4, PRPF8, AMN1, ENTR1, EIF2B5, ZNF419, SOSTDC1, NUDT16L2P, SH3TC2, ZNF177, MIR942, DVL2, ASB2, RMND1,
UBXN4, ACTR10, ACTR6, TRAFD1, TAF13, CCDC163, ATP10D, EIF2D, PRDM1, IL4I1, UBAC2-AS1, CBLC, ABLIM3, URGCP, RRP1, ZNF785, PABIR3, SLC5A5, GPATCH4, DCP1A, FAM111B, TRUB2, CCN5, MRPS23, CLCN5,
ADAT2, DHRS7, TRADD, CENPC, CWC15, CCT8, TTLL13, VTN, RNF11, NAA40, SLC25A51, SOHLH1, UBB, SEMA3B, RPL7A, PPP1R3C, CCT6A, OSBPL11, CEP20, MFNG, H2AC16, ZC3HC1, RALGPS1, DYNLT3, NDOR1,
PPWD1, NIPSNAP3B, HADHA, CALR3, ATP6V1C1, KRT19, ZNF467, KCNN4, VCF2, ARNT, APBB3, ISYNA1, INSM2, OSBPL7, DMWD, ATXN7L2, NAA38, HACD3, ORAI1, TMEM79, ARMCX6, ANKRD13C-DT, USO1, WDR89, RPS28,
GALE, ZNF879, TTC16, PEX6, UTP3, RPUSD4, HMOX2, FAM78A, NUP85, NAE1, GFI1B, TMF1, COX6B1, EPHX2, KCTD12, GNAI3, SCAP, MYLIP, NUP160, RFK, SRRM3, PARK7, SEMA7A, GUSBP11, CCT4,
TESC, YPEL1, RPP40, LAMTOR1, SNX24, KASH5, AKAP11, ZNF416, ARL8B, LHPP, NIFK, SNHG11, PLAAT1, TTC3, LDLR, STIL, DIRC3, TTYH2, SFXN2, NR1H2, RNF8, UBR2, FBXO21, SLC38A10, NOL8,
SMARCA5, DNAJB9, KCTD5, TYW1, SERINC5, NME3, RBM45, LIG4, RPS4X, VWA1, CFAP74, SKIC8, TKTL2, EZR, HOXC10, HECA, NCOA6, TMED3, PREP, TNFAIP1, PNPLA6, MIR718, TPST1, CDK1, ZDHHC7,
P2RY1, ICAM1, ZNF808, SLC9A5, RBBP9, THSD1P1, COL15A1, POC1A, POP4, ZNF628, DXO, ZNF658, CRB3, GMCL1, SRCAP, ZNF552, RNF10, CRBN, KCTD18, MTERF1, PIGG, CSF1, CDK7, C1QBP, MNAT1,
SLC25A6, KAZALD1, ZNF501, XRCC5, EFHD2, IFIT5, POLE2, DCAF5, ANKMY2, TPT1, GOSR2, H1-10, MBIP, TIMM17A, RALGDS, RPN1, RCOR1, DPH7, ABCD4, PEX12, GPAM, IRF9, HEATR1, MRPL38, SNORA3A,
PRKAR1A, UNC45A, ARHGEF40, ZNF586, ASNSD1, CHPT1, NR2C2AP, ZNF284, POLD1, DCDC1, CBX1, PMPCA, SP140L, SNAPC1, CDC42SE1, S100A1, TCTA, ACTL8, IQCC, LRGUK, SLC12A6, OGG1, AKR1A1, NDUFA13, CCDC126,
PGBD1, DTX3L, ATP13A2, TTC12, ORC1, NAXE, GAL3ST4, UBE2B, CPLX1, RAP2C, CNNM3, TBCD, ARID5A, ABCC10, RANBP6, APRT, NBEAL2, HBS1L, KIN, NBAS, USP8, FIP1L1, TM9SF2, PFAS, KCNE4,
SCP2, OS9, IL5RA, RAB11A, ANKRD46, NUDT5, USP48, EIF4G2, NME7, ORC5, GET4, ING1, TET1, CENPF, XPNPEP1, ZNF484, EXOC6B, CNOT2, FLVCR2, YIPF4, CSGALNACT2, CIZ1, TGDS, IFT80, AARS1,
CGB1, CNDP2, WASHC3, CMAS, KLHL11, GEMIN6, BAG5, PPP1R8, CALU, LGMN, FOXO1, PPFIA1, SNORD80, ZNF394, TRNAU1AP, TUBGCP3, ABHD17A, MALT1, DNAJC27, MCM8, SLC35A2, TMEM161A, ECHDC3, RNU11, MIR762,
PRDX3, FBXL18, RAB29, TOGARAM1, CPN2, C1S, SPPL2B, ZBTB4, HAX1, EPG5, FAM171A2, NPR1, SNHG6, HEBP2, MBD5, DDHD1, SLC19A1, BCAS4, DDX17, DNAJC24, KRABD4, TOP2A, CYB561A3, GSTZ1, CHD2,
TSPAN13, CCDC68, VGF, ANKRD49, ZNF74, TRA2A, GORAB, KYAT3, ARHGEF2, RBM20, MIR3189, PDCD6IP, THAP2, ARPC1A, COPB1, SPEF1, ITPRIPL2, GTF2H5, TUBAL3, ATP2A2, DDX47, DPAGT1, PPFIBP1, BMI1, VPS25,
LETMD1, PTRH1, DEPDC4, CSAG1, IFRD1, FXYD5, IFI27, TMEM175, DPH1, ADRB2, RGS5, PYROXD2, GLRX5, POLG2, GATD1, SEMA3C, CFAP92, FAM53B, ZXDC, IARS1, LRIG2, TRMT10B, BLM, PTPN22, DPP7,
NDUFAF4, TRMT1, MORC1, ANKEF1, FBXL5, WFS1, GINS2, ZNF395, RALY, BCKDK, EIF4A3, NDC80, SRPK1, DYNC2I2, COTL1, ZNF212, OSTC, RCAN3AS, ZNF319, RPL22L1, VPS26C, AKAP8L, DPY19L1, DENND2C, RNF216,
NUDT22, LOH12CR2, FKBP1A, CDKL3, FIBCD1, ABHD10, SNORA57, ARL2-SNX15, FBXO24, PRADC1, SLC39A11, MON2, SNAPC5, TBL2, ALG8, SGSM3, ALPK1, SLC7A6OS, USE1, PAN2, RPS9, DEDD, MCM2, CACNB1, CLPX,
UNC119, TAF9B, TMEM14B, DNMT3A, SGPL1, RPL36A-HNRNPH2, PSMA1, NDUFAB1, ZNF138, PDSS2, IFT70A, MIR4435-1, VEGFA, ATP5MC1, CCDC50, CREG1, FKBP1A-SDCBP2, DCUN1D1, GIMAP2, ZNF202, UBOX5, RPS3A, NHLRC3, ST6GALNAC1, RAD51AP1,
TIFA, ZNF767P, ALKBH4, CAMLG, ZNF890P, MRPL44, NFE2L1, STRAP, NMD3, KLHDC4, ZNF180, ZNF329, MTO1, CHAC1, CCNC, SMG9, DDIT3, RANBP3, PIAS3, VMP1, UQCRFS1, CA9, MED4, RPS8, GPAA1,
MICAL3, SRP14, IL2RG, GNAS, BCAS2, MEF2B, IL21R, NCKAP1L, ZNF569, LY96, POLR1E, DNAJC4, GYG1, KIAA1586, REPS1, WDR7, ZNF600, WASF1, DUS2, PCNX1, FBXW9, DCP1B, MRPL14, DNAH7, LRBA,
TIAL1, BMS1P4, DIAPH3, GEM, IQGAP3, RALGAPB, CASTOR1, MIR658, TAMM41, SERINC1, CARMIL3, TEX2, MAPK8IP3, RIGI, PPM1G, TTC32, REL-DT, KIF11, ARMC1, CYBRD1, SLC38A4, NSL1, DNASE2, KHK, ZNF282,
HSPA12A, UBE2D1, MIR3180-4, DESI1, ST20-MTHFS, KIZ, EIPR1, ANKRD16, MCRS1, DNAJC22, COG3, SH3GLB1, LEKR1, NUDT13, NCKIPSD, RBM3, TCEA1, MED25, FSD1, MIR4252, GALNT18, RPL24, NUDC, DUSP5, FLCN,
SVOP, ZKSCAN1, SLC5A6, SIGLEC17P, ZNF79, RLF, ZNF174, CEP192, ZNF324B, ZC2HC1A, UQCRQ, IER3, MIR4470, CCND2, SRP54, ZWILCH, HEATR5A, ST13, CEP57L1, NOP14, JMJD4, HCCS, SNORA71E, AGK, IK,
JPX, NOM1, ENTPD4, ZFAND6, GPR108, TMEM170A, CHURC1-FNTB, DCAF4L2, HMGCS1, ZNF576, TPRKB, LONP1, ATP6V0C, TNFRSF21, KIFAP3, SRF, SGO2, TRMT10C, ZNF92, C1D, ZNF624, CD68, ERCC3, AMPD2, MIR191,
PARP10, STAM, ZNF431, GPS1, TYW1B, LIMK2, HTR7, TOLLIP, PIGY, TYW2, MYD88, ZNF350, ZNF530, SLIRP, ZNF788P, ARHGAP17, C3, OXR1, STOML2, AP2M1, LHX4, PIK3R3, FLAD1, RRN3, MYO1D,
ARPC5, HAUS3, SPATA13, NDE1, WDR13, NUB1, IQCE, MTSS2, TRIM62, NFATC2IP, DNAAF11, RPRD1A, WDPCP, DIMT1, SNAR-G2, RANGAP1, AQR, MXI1, SPATA4, CSNK1D, RABGGTA, RPRD1B, RNASEK, ZNF572, PLD3,
UHRF1, TSG101, CENPO, TARBP2, NSG2, MIGA1, TOR1B, WDR55, MAML2, SPATA24, TPPP3, TSEN2, SCAMP3, BTN3A3, HARS1, CRLS1, ZNF148, ADORA2A, TRIM55, PJA1, NOP2, MANBA, RPLP1, IRAK4, GARS1,
SSR1, ZNF488, LSM7, NUAK2, FUCA1, RRAGD, SASS6, LPXN, MRPL12, PEX19, CCZ1, STK36, MGAT4B, NAA35, ATAD1, AGL, ZFYVE9, CARD10, ARFIP2, TM2D2, FBXO33, SULF2, EIF3M, ZNF226, DHDH,
NECAP2, CRK, FGF22, VPS4A, MYL4, TMEM184A, BATF2, DTL, USPL1, ZRSR2, UAP1L1, NAT10, ALG10B, ANKRD33, RADIL, LYSMD2, PTGER1, METTL22, CCNB1, TOX4, NQO1, PABIR2, PDE4DIP, RAB11FIP2, ZNF510,
TULP3, RAB22A, VDAC3, METTL14, GUF1, ZNF549, NUDT16, BHLHE41, ZNF585B, SSR2, SDHAF2, CMTR1, ASB8, YKT6, VCPKMT, NDUFA8, UBALD1, ATOX1, RPL13, CS, GTSF1, SEC23IP, GTF2IRD1, SUN1, XRN1,
LNPK, TMCC2, ZNF428, ZNF28, RHOT2, RFX5, FMR1, LRWD1, MMP19, TCF7, IFITM2, ZNF432, KNL1, RIOK1, CDS2, TICAM1, ARFGAP1, RAD51C, ZDHHC23, MIR330, WDR31, IRF2BP2, OTUD3, F5, CDAN1,
ZNRF3, STX16, RILPL2, CES3, SARNP, COX18, NEDD4, COMMD4, QTRT1, PABIR1, TIMCC, DICER1, ZNF574, RBMXL1, TAF11, NOC2L, PCYT1A, GPRASP3, TELO2, SNAPC3, CERS2, SLC7A5, BLOC1S3, SIRT5, CCDC9,
ANKRD26, PCDHGA12, USF2, APLF, BAP1, FECH, VPS8, RIC8B, TM7SF3, VPS53, TSC22D3, ZBTB44, NFE2, ACP1, GGACT, TMEM132A, MIR1181, XTBD1, UBAC1, CRY1, MAPRE2, CPNE7, PUM1, SIGLEC5, B3GNT9,
STX12, C1QL4, CAD, NTAN1, GZMM, ETFA, CCNDBP1, RRS1, PIP4P1, ASRGL1, NSMF, TMEM14C, RHBDD1, NELFA, PURG, RPUSD2, ZDHHC3, POLQ, OGDHL, ZC4H2, TSFM, CEP19, CALB2, FZD3, MIDN,
CREBL2, AQP8, BBS10, FBXO22, INTS6L, ZDHHC13, GPR63, DYNLL1, SNRPD2, BBS2, COPS2, MMAB, BIVM, ARHGEF18, BLMH, LDHAL6B, ASTE1, RPL23, TJAP1, CCDC57, BTK, TMEM216, ZNF507, ROMO1, PTPN18,
PIR, ABHD13, TRIM35, XRCC1, METTL3, FBXO28, GINS1, PAPOLA, NIPA2, EID2, EIF3G, STK4, TIGD3, TMEM106C, SEC16A, CALML4, EIF3K, TPCN2, ARMCX1, HACE1, PDE4A, PPP6C, IPPK, KDELR2, CD274,
CCDC51, ARL2, RBM14-RBM4, PPM1D, GAK, NGRN, CHDH, SLC37A3, DGCR6, KCTD21, SKIC3, MINDY2, MMUT, RNPC3, KIAA0040, ZCCHC17, FADD, SLC12A7, ZNF222, ZSWIM3, PHF20, CRYZ, BAD, MICALL1, POLR2M,
GYS1, SDAD1, TESK2, CCDC15, ZNF445, TOMM40, PMVK, ZNF367, PAICS, SEPTIN7P2, ACVR1B, ALDOA, LACTB, ACTL6A, ARHGEF26-AS1, RAB5C, CCSER2, MAGOHB, HIVEP2, ARL5A, KPNA3, PPME1, ABCA1, BIRC5, TMEM120A,
ZNF680, PTPN6, RBP5, FAM131A, YPEL2, OSBPL3, CASC3, DDX6, DYM, TBCCD1, BCL2L2, NHLRC2, GMFB, NARS1, BCAT2, UBR7, MRPL11, NAP1L5, DENND1B, LARP4, ZNF211, FADS6, NINJ1, TRRAP, TRIM68,
CPA6, ANAPC16, CSNK1G3, PSMC5, ANKS1B, TCP11, SFR1, BTN2A1, COQ10B, PSIP1, NSUN6, ARMC8, TTPAL, DDX39A, PARP14, MRPL9, APBB2, NPY1R, EXO1, FBXL15, ORAI3, MAPK3, TOMM22, ZNF224, HAT1,
CASKIN1, POGLUT1, LTV1, COPS7B, UFSP2, FIGNL1, CCDC85C, ZNF304, LRRC42, SMC5, TUBGCP6, TK1, DECR1, YLPM1, NFYB, ZNF814, TRMT61B, SLC45A4, MBNL2, SHCBP1, SELPLG, DDX20, PEMT, AKIRIN2, EBP,
RHOT1, SPOCD1, COA7, PRP4K, USP33, TCL1B, PDK3, SIRT1, MCAT, TESMIN, CDK2AP1, TUBB4A, FIBP, NAT9, ERBB3, AANAT, UPF2, MT1X, NUDT1, ZC3H7B, ADAT1, MIR1538, MIR4530, FUNDC2P2, EIF3D,
CYP51A1, PYCR3, ARL5B, NR2C1, CCT6B, EMG1, WASHC2A, B3GAT3, BRCA1, SULT1A2, ENOX2, RPS3, DNAJC9, METTL16, ZNF566, OSBPL5, POM121, FDX1, LDHA, NTAQ1, POLD2, ERMAP, WDR6, CHTOP, MIMS1,
RAB8A, SLC30A4, CPSF1, NOL10, HSF2BP, PPIL1, HTT-AS, FCGR2A, NDUFB5, MT1G, IRAK2, ARFGEF2, SMARCA2, POMT2, UBE2A, SNX18, SLC13A3
